Organism: Homo sapiens
Source: ChEA3 tissue library, breast
Content: genes co-expressed with the factor in samples of this tissue

Co-expressed genes (300):
JMJD8, TMEM120A, RNF187, NPRL3, ECI1, URM1, C8orf82, GFER, RAD9A, ZBTB7A, SPOUT1, TMEM223, MXD3, ZFPM1, RP11-542C16.2, UQCC3, PTCD1, TMEM161A, RP11-529J17.3, CHLSN, HMGN1P38, TRMT61A, ZC3H18, ASCL2, CISD3,
GATA3, METRN, TIMM13, DNAJC30, YIPF2, CBARP, SEZ6L2, C1orf35, MGMT, ZNF428, TKFC, NUDT17, TUFM, UBE2J2, P2RY11, SLC19A1, BRD3, GCC1, MMAB, PIGM, CARM1, NSUN5P2, CHCHD5, RNASEK-C17orf49, SLC25A11,
CHMP4B, SURF6, CORO1B, ALKBH7, BCKDK, PDAP1, MRPS18B, POLR2E, RP4-583P15.15, PRRT3, CTD-2192J16.22, TMEM134, BRICD5, NUDT22, TMEM184A, CDT1, RP11-356M20.2, FAM110A, B3GNT4, PAQR4, FUZ, TLNRD1, HNRNPUL2, DEGS2, RCE1,
H1-10, PTMS, CTU1, GTF2IRD1P1, MACROD1, PIAS4, LSMEM2, PPP1R37, ZNF579, DNASE2, SIL1, C1orf56, ANAPC11, DAZAP1, MMACHC, DAQB-143M3.10, CBX6, POLR2L, MVK, BCL9L, ZNF467, CHST14, MARCHF9, MRPS12, MCAT,
RP11-315D16.2, TEN1-CDK3, ZNRD2, SAMD1, RAB24, MAVS, WDR55, CTXN1, TM7SF2, HOXC9, GET4, TEDC1, GSE1, CASKIN1, RNASEH2C, ZNF768, TREH, RNF208, ZNF512B, ANKRD9, PPDPF, STK16, MRPS11, RSPH9, RPL27A,
DVL3, THTPA, ANP32B, AC007192.4, CENPB, MDH2, TMEM11, CCDC137, SYNGR2, PIK3R2, TMEM132A, THAP3, NSUN5, RP11-641D5.1, IL18BP, RITA1, KCNK15, PRICKLE4, FBRSL1, BLOC1S1, PET117, FOXH1, RBM15B, PHKG1, SF3B2,
IQCE, SNRPF, SERF2, SLC2A4RG, CCR10, TRMT112, HDDC3, POLR2J, AMDHD2, KHSRP, KAZALD1, PGP, RMND5B, FAM234A, UBE2I, SAPCD2, PYCR3, SLC37A4, LENG1, FOXO6, RPRM, DDX54, FGFBP3, HMG20B, ALKBH4,
MYPOP, ATF5, NDUFA3, FDX2, ECE2, FBRS, RCCD1, REXO4, MRGBP, GPR137, DRC12, ALG3, CLDN3, EIF3CL, TMEM258, TSEN34, VPS37C, PET100, TYSND1, CAPN12, SNRPCP3, POLD4, SELENOH, RP11-163E9.1, TIGD5,
ATP6V0C, NDUFA2, ADGRL1, ZNF48, PTPMT1, ATP5MG, RP11-694O4.1, NR2F6, PAGR1, RBM8A, PCDHGA10, PLPPR2, JMJD4, CTC-260F20.3, MAZ, RPS3, PMS2P7, MSI1, FAM89B, ABT1, RP11-5A19.5, C15orf61, RPL23AP38, MIDN, HMGN1P20,
RAB11FIP3, MEN1, HSPB1, NSMF, RNF168, P2RY6, NACA4P, PWWP2B, TUT1, FBXL19, LRFN3, RPS7P11, RAB1B, HOXC10, ASL, PGAP6, HNRNPA0, AJM1, THG1L, DHTKD1, OXLD1, WIPF2, IRX3, DOC2A, ME2,
SPATA2, FAHD1, WIPF3, OLFM3, IRF2BPL, ZNF777, SNF8, DDRGK1, TBL3, WIZ, TRAPPC2L, CFL1, RABL6, PRMT2, PAK4, RNF44, CENPBD1P, RPL23AP31, VPS72, BAIAP3, C11orf52, LMOD3, NR6A1, CBX2, PPFIA3,
RPS27A, CACFD1, GPATCH4, NR2C2AP, AC013470.8, MARK2, TTC28, SAMD11, MLLT3, SNX21, ARRDC1, CHMP1A, CAMSAP3, RPL23AP57, TCF3, RPS14, ZNF316, CHID1, ENSA, VARS2, GATC, GRINA, SSBP4, SLC29A2, ASB15

Transcription factor: SOX12 (SRY-box transcription factor 12)
